ZNF253 (zinc finger protein 253)
Homo sapiens, ChIP-Atlas target genes

Method: ChIP-seq peaks within 1 kb of the transcription start site, averaged over public experiments; at most 1,000 genes are listed

Genes ranked by mean peak score (35):
WDR74, DNAJB4, SIRT4, C12orf57, MTRNR2L2, POLDIP3, USP17L5, USP17L30, USP17L29, USP17L28, USP17L27, USP17L26, USP17L25, USP17L24, H2BC5, PPP6R3, OPLAH, DDAH2, H4C8, H2BC11, H2AC11, TSPOAP1, H1-2, H3C2, ADARB1,
GAGE2C, GAGE2B, GAGE2A, B3GALT4, H4C3, SACK1E, TTI2, H3C13, H2BC18, WDR1
